gamma-glutamyl-peptidase activity
Dictyostelium discoideum, Gene Ontology annotations

Catalysis of the cleavage of a gamma-linked glutamate bond.

Identifier: GO:0034722
Parent terms: is a cysteine-type peptidase activity; is a omega peptidase activity
Aspect: molecular function
Evidence codes: IBA biological aspect of ancestor; IEA electronic annotation

Genes annotated directly (2):
- gghA (gamma-glutamyl hydrolase): enables, IEA; IBA
- gghB (gamma-glutamyl hydrolase): enables, IEA; IBA
